Organism: Homo sapiens
Source: Harmonizome dataset JASPAR Predicted Human Transcription Factor Targets 2025
Set type: transcription factor
Association: target gene-transcription factor associations predicted using known transcription factor binding site motifs
Measurement: association by computational motif search

Genes (1322):
AKAP17A, H4C15, H3C7, COPS2, OR4K17, ZRANB1, OR8H2, ITGA10, KNL1, OR2L5, PP2D1, ZFAND2B, TAAR8, FABP9, TMEM225B, API5, DLC1, IGSF5, OR5T3, PCDHB15, SLC5A12, FYCO1, MSR1, SLC25A46, RGS18,
ETFRF1, FAABTP, PITRM1, YY2, OR9K2, OPN1MW3, NDNF, CELF5, MRPL48, ANKUB1, BUB1B-PAK6, SLC39A13-AS1, DOT1L, DDI2, EPYC, LIPI, MMP12, PDK4, HTR3E, GOLGA8N, EVI5, GPR141, NT5C1B-RDH14, ZMPSTE24, LEKR1,
HECA, CAPN7, DTHD1, GSTA5, PTPRQ, OR5K3, PCDHA9, OR1A2, SLC38A1, DUSP28, LRRC69, GLMN, PRR20E, GRID2, OR4C6, DNAI7, FGF12, GMNN, OR4L1, OR8B12, FAM47E-STBD1, FCRLB, KIF2B, UBA3, HSD17B2,
TRAFD1, SPTA1, POSTN, TSPAN19, LRRIQ1, ASB11, MAPRE2, CPA5, AGR3, OR8U1, SLC15A5, SLCO1B3, MEF2C, CD163, FMO4, PM20D2, ZBBX, SPRY1, DSCAM, MRPL15, OR4F15, RPL38, IL2, SMARCAD1, OR56A4,
IQCJ, TUSC3, PMEL, TAAR9, MACC1, UBN2, SLC38A11, COBLL1, ZFHX4, ROS1, HTR3B, CUBN, OR10K2, KRTAP22-2, CST8, CLEC2D, MRNIP, HYAL4, GRIA1, TRPM8, MIPEP, ZNF117, ERV3-1, DEFB130A, GZMH,
PCDHA10, OR52N4, OR10K1, CHGA, GOLGA8T, GOLGA8H, GOLGA8J, L3MBTL1, TSPAN6, DDX60L, OSTN, OR8H3, RNF125, KLRC2, TRAPPC3L, SMIM30, ZNF536, IFT43, RFPL4B, PCDHGB7, CD163L1, CD200R1L, HRNR, OPN3, OR4K14,
SELENOK, GFRA1, OR4K5, SNX2, OR5D18, PGC, DPYD, SLC13A1, GCG, PCDHB8, DORIP1, OR11H7, CEPT1, FAM3C, CFAP91, RRH, OR13G1, ANGPT2, DTD1, IL5, KRTAP3-1, KIAA0408, OR2L13, CRYGS, FUNDC2,
RNASE3, GNAT3, AFF1, OR1Q1, SPATA9, EXOSC10, CERKL, WDR76, MFAP1, LPAR4, EYS, ETNK1, OR4F17, NIPSNAP3A, PMF1-BGLAP, CYSLTR1, DMAP1, SLC25A16, SOX4, ITGAV, IL15, TRIM49D2, ACSS3, NUDCD1, RBM33-DT,
MALRD1, ERCC1, HIGD1B, AGBL5, PRXL2A, CEACAM21, SUGCT, OR5H6, GJA10, TAS2R10, ERC2, OR52A1, NKAPD1, NOL6, ADH7, TRIM6-TRIM34, OR9H1, GARIN4, SAMD9L, MIURF, AFF3, RIPPLY2, PRKG2, LRRN3, ZNF124,
KCNMB3, CPNE2, PAMR1, TIPARP, OR51M1, CXCL8, ING4, MSX2, ITFG2, MFN1, KRTAP19-4, CD200R1, PDE8B, LRRC19, OR2A7, ETFBKMT, BPIFB4, LRIT3, GABRR2, PROSER1, LYRM9, FSIP2, PREX2, ZMAT4, PDE6C,
NEBL, FAM216A, SEMA3A, ZNF620, ZNF619, OR5AS1, SNRPN, ACBD7, MSS51, PRR23D2, LEFTY1, GABRA1, ENTHD1, GALNTL6, CAMK2B, TRIM64, CTIF, STATH, ANGPTL1, SORBS3, KIAA0825, PALMD, PGAP1, SIDT1, PCDHA3,
CALCRL, CLEC17A, ZNF737, STEAP2, VWA2, OR5I1, OR8I2, PNPLA8, CLDN12, KBTBD11, SHOC2, ADAM32, CYLC2, PCYOX1, OR2T11, RNASE7, SPATA6L, RPS8, MCU, OR8D1, HLA-DQB2, CLEC4A, ELMOD1, OR10AG1, OR6F1,
TRPS1, TAX1BP1, OR6C3, PLA2G2E, EHHADH, WDCP, IFNE, NAT9, FOXG1, LRRTM3, AASDHPPT, GULP1, NAPG, ZNF624, CXXC4, SGMS2, TAAR2, ZNF681, RNF133, KDM2B, SYK, FANCC, ESCO2, GOLGA1, CDKL4,
MARCHF7, SLF1, FRMPD4, TRPC1, NLRP4, CRISP3, OR10A7, SPRYD4, RFPL4AL1, RFPL4A, CACNG8, TRIP4, PCLAF, DBF4B, MRRF, DNM3, WASHC4, OR5P3, CHCHD2, H4C7, GMNC, RIPOR1, FCER1A, AKR1C1, CWC22,
RRAGB, DRAM2, NKAPL, PI3, DEFB130B, CRLF2, MYPN, PAPOLG, DIRAS3, ARRDC3, RBMX, GJE1, SPINK14, SCARB1, COL28A1, TRIM15, NEO1, ABCB1, OR9I1, APOOL, ZBTB33, OR11H6, P2RY12, NMUR2, OR6N1,
OPN5, DLX1, IGSF6, SEC24C, BMX, TNIP3, LGALS3, ACSM3, SERPINB11, CATSPERB, OR2L2, PPP1R12B, DACT1, INPP1, ZNF765, GRWD1, ALG13, DEFB110, CCDC152, FBXO45, CDC42EP3, SAXO1, RRAGA, CMC2, ZNF677,
TCAF1, FNDC7, FIGN, OR2T33, KLHL41, SACK1B, SLC43A3, ZPBP, POU2F1, ENAM, FSHB, NDEL1, C6orf89, GLRX2, DHDH, MC2R, SPAG5, IDO2, PCDHB12, DMAC1, DUSP12, PRR27, HEPACAM2, DCBLD1, TBL1X,
CENPW, GYPE, BRIP1, UFM1, CRYM, STK16, GLB1L, KRT24, OR6C6, FGD2, KNSTRN, OR4K2, STS, ANKRD30B, DEFB119, OR5D14, HESX1, OR4K15, HAO2, MRPL37, NPIPB3, NPIPB4, BPNT1, ANGPTL5, CCDC125,
OR2L3, AP5M1, PLN, PCDHGA1, PLSCR2, TRPC6, SENP8, EPGN, AHSP, KLRK1, OR8S1, UMPS, LECT2, OR2G6, RAP1B, SPINT4, ZNF519, SRI, CNGA3, RAB9B, FBXO38, DNAL1, TOX4, ZNF596, CA1,
MTFP1, CYLC1, CPAMD8, CNGB3, OR9Q2, CRB1, FTCDNL1, LRRC70, PAG1, ZC3HAV1, COL10A1, CUL4B, INSL5, WASF2, SFRP4, CCR8, OR2A14, RBM14-RBM4, PCDHB7, RNF185, GNG11, WFDC10A, NEUROD1, PSMC2, PAQR3,
PPFIBP1, DEFB105B, VANGL2, TTC39C, MSRB3, IFI35, CLEC3B, UQCRHL, PCDH18, HOOK3, ZNF664, TUT7, TMEM176B, PLEKHA6, GOLGA8B, VSTM4, P2RY13, SHPRH, QSER1, KRTAP4-8, TNFAIP3, SLC18A1, PSMA4, OR1L3, OR4C13,
RHOH, PRSS56, MAGOHB, VLDLR, SULF1, PAGE5, ANKRD44, F13B, OR5M11, OR8D2, CASP14, ADGB, MYOM2, CFAP73, CRISP2, TBX19, PCDHA5, DSPP, NPIPB11, OOSP1, SUPT20HL1, RBP3, OR5L1, HOXA4, THEMIS,
RBM27, MCM3AP, MPV17L, ASB4, SULT1E1, OR5L2, DUXB, NPVF, OR5V1, MS4A1, ASB14, PEX7, SSU72L6, AKAP9, STARD3NL, OR2AP1, GPA33, CR2, NDUFA8, CRYAB, RXFP2, MS4A3, ZCCHC8, SLC9A4, QPCT,
DSG4, IPO7, P2RY1, VWA5A, SLC25A4, RASAL2, SAP30BP, RECQL5, MRO, MYO1A, THEM4, GLYATL3, GIMAP2, LIPK, CCNG1, FSTL5, PCDHB14, MAPKAPK5, ARHGEF7, DEFB112, CREB5, TPBG, TRNAU1AP, H2AC11, SLITRK1,
ADH6, RFTN2, CFHR3, MS4A6E, CASP4, NPAT, CABS1, MEP1A, ATM, PCDHGC4, CLDN14, OR4M2B, LY6G6F, UGT3A2, DYRK1A, C1QTNF2, FAM217A, STX19, NCR2, LCOR, PCDHB6, SHROOM3, DCPS, OR51V1, SALL4,
NME9, ALDH1B1, OR2B6, ZNF608, PTPMT1, JAK2, NAALAD2, OR4C3, PCDHGA3, CYP7A1, NFATC4, XPOT, FABP2, KRT23, LEMD3, METTL21C, VPS26A, POC5, GCNT3, CKMT1A, CKMT1B, TEK, GPRC6A, GUCY2D, UGT1A3,
OR52B6, PNKD, OTOA, SUCNR1, HLA-DMB, SMU1, HMSD, PRKG1, CD40LG, WDR72, CLK4, ARPP21, TAS2R9, FGF13, ANXA3, BMAL2, POC1A, STX17, UGT1A4, CDK5RAP3, IL31RA, UGT1A5, OR2J1, LARP7, PCDHB11,
RPS7, SLC38A9, CRNKL1, AGPAT4, GNAO1, GET1, PTHLH, KPNA2, WFDC11, OSBPL9, TAS2R7, POP5, OR8B8, TGM5, DEPTOR, IFI16, GHRHR, RNF20, PGAP4, DCTN6, MACROH2A1, ZNF175, RHNO1, DCN, PRAMEF12,
MPP2, OR2B11, FCRL5, OR6M1, OR2T6, MAP3K19, SPIRE2, GPR82, ARNT2, MLH3, SGCD, CCDC91, MUC15, NPFFR2, GIMD1, PCDHA11, ATG12, OR5D16, DTNA, CFC1, PCDHGA9, LDHB, SS18L2, HEBP1, COX7A2L,
OMD, CCDC141, ERLN, DMXL1, SLC38A12, RNF10, NFE2L1, ZMAT2, RGS21, H2BN1, KCNJ5, OR10G3, OR5AR1, OR5K4, XIRP2, SLC24A4, BAZ1A, THAP5, MAGT1, OR8B4, GATM, AFG2B, OR5M10, TAS2R13, PIH1D2,
RARS1, PPP1R11, KRT28, CPNE6, PTGR2, OR52B4, SLC1A6, GPAM, ZC3H12D, SLC10A5, TFEC, SDHD, SGCA, TIMM8B, CD1E, MCOLN1, ASB15, UGT2B10, TXLNB, ARL14EPL, NR3C1, ZNF17, TYK2, SUCLG1, FAT4,
YARS2, ADD3, SASH3, SPART, OR10C1, PELI2, CLCN5, KERA, NECAP1, ATP1B3, OR11H4, PRAMEF17, UBXN4, MYH10, RPN2, LMBRD1, SMR3A, CPA4, NUDT19, KRTAP6-3, DBH, TSLIG1, COL19A1, CELA2B, OR4N2,
EVA1A, MMP10, EDA, ZNF735, LNC-LBCS, TTC5, GAR1, GPHN, KLRB1, CNTN1, GASK1A, SCO1, OR5F1, IL22RA2, BTG4, HOATZ, AUH, LSM6, BPIFB6, IL36RN, NNT, PABPC5, IMPG1, VAPB, OR10A4,
TBR1, CHRNA9, IFNAR1, VPS72, TMEM178A, SCYL2, KLB, FAM240A, TSLIG3B, OR5T1, OR1B1, EIF4EBP2, RALGPS2, CAMLG, THYN1, MNDA, ZMYM4, SERF1A, SERF1B, NIPA1, PNN, UNCX, CLPSL1, OR6Y1, FOXC2,
EYA4, MDFI, ITGBL1, EVX1, MRPL47, NDUFB5, ARHGAP33, CNTNAP2, GJA8, OR7C2, COX7A2, ALMS1, NFAT5, FLG2, CD101, TOR1AIP1, PRPS1L1, METTL2B, NSUN4, TRIM40, PCDHA4, OR52K1, FAM47B, NTRK2, LSM8,
CD9, IMMP1L, CYTIP, ZNF317, BHMT2, TNFAIP6, HIF1AN, OR10G4, OR14J1, PCGF6, TRPA1, NME4, TLR6, ALDH3A2, FAM47C, SLC35A1, USP43, SERPINB3, MYRIP, ZNF483, HAS3, VN1R5, GGA1, TPX2, CASP1,
PAPPA2, PARD3, ST3GAL6, RBP1, ABCB11, HABP2, DNPEP, NEU3, TRIM22, RNASE9, NBPF19, GDPD4, PACRGL, GLRX, NOSTRIN, FPGT-TNNI3K, DSG1, GABRG2, ABCB5, LDHD, GOLGA6L22, GOLGA6L25, SNX24, TRHDE, ILDR2,
KRT222, MAEL, TMEM63B, CXCL11, SORBS2, FANCL, FBXW10, KLHL4, PRAMEF26, DNASE2B, TRPC5OS, VSTM2A, UGT2A2, SUPT16H, TACC1, CCDC172, OTOL1, TRIM13, OR5D3, DEFB113, GOLGA8Q, ATP5IF1, HMBS, TBCA, OR6C70,
TNKS, SPATA13, NOX3, MYH15, MAGED2, OR4Q2, MYH4, ZNF135, GJA1, TAS2R30, NTPCR, RINL, ZFP37, CHD1L, OR8J3, DCD, CDCA7, ITM2B, IPO5, A1CF, SPATA31F1, ZSCAN20, ZRANB3, CCNC, SMIM17,
MAB21L2, CYLD, CORT, CABLES1, OR13C5, GPSM2, SERTM2, ZNF302, ENSA, ZNF718, SCGB2B2, IL20RB, MAGEB10, BLID, ITPRID1, OR56B2, RSPH10B2, PIGT, METTL13, LMO1, OR5AL1, RPL4, CYP2C19, SLC16A9, ARTN,
SLC26A3, MGA, COPS3, TDRD15, FATE1, CLCA4, FGFR4, OR13D1, BLK, LURAP1L, S100Z, SLC34A2, RPL3, CCL8, ATP6V1G1, MITF, ZNF410, ANKRD45, CMKLR2, KIFAP3, GFRAL, IL12B, SLC35G1, ADIG, GTF2I,
UNC93A, DKK4, PLEKHM3, LUZP2, PPP2R3A, PLGLB1, STRIT1, TCEAL6, RASSF9, ZWILCH, CCR6, PKD2L2, OR4A47, SLC25A38, CNBD1, EI24, HECTD2, PRRG4, MYH8, OR2T10, MROH9, ZNF710, DMTF1, WIPI2, COL14A1,
DEFB107B, LYG2, RNASEL, OCLN, TSHR, OR2T35, ARSF, SLC9A9, ZNF879, KCNK2, PPP1R10, ACOT1, PCDHGA7, RASSF6, BRD3OS, SPO11, SLC14A2, OR4C15, NYAP2, RALGAPB, REPIN1, MYH1, ST18, SLC16A10, IGSF23,
SLC60A2, ZP4, MTMR1, RNASE2, INIP, MYC, AP1AR, SPMIP7, CCDC157, DHRS9, FNTA, SUGT1, CDADC1, PLA2G4A, SLC7A13, CRLS1, FKBP14, AGGF1, HTN3, STRADB, ERMP1, COL4A6, COL4A5, TMEM126A, MTR,
ZNF486, CRYGA, SERINC3, SPACA7, SPRR2F, CDKN3, B3GNT4, SSU72L5, FDCSP, SUN3, PSMD9, NRXN1, MARCHF2, RGS1, ACAD10, GYS2, CDC73, ADGRF4, UCN3, OTUD3, ACACA, TADA2A, GALNT3, HAO1, ZNF892,
SULT1C4, TNMD, SEPSECS, LMO7, UTP20, CCDC66, POLR3F, KDM4D, CWC15, OR1L6, STXBP5L, XCL2, TDRD7, CTSV, TYW1B, KCTD5, SENP5, POLG2, GPHRA, ARHGEF26, SPINK7, SRPK2, PPIF, RAD54L, DPY19L2,
TRDMT1, CTNNB1, EPHX4, YIPF4, CCDC191, MMP13, CPED1, FAM110B, REDIC1, SGK3, MSANTD3, NMD3, FLACC1, OR51A4, POLR3G, KGD4, SLITRK6, RPS6KA6, RTRAF, OAZ3, KRTAP21-2, PUS3, SEC23B, MRPL9, TMEM209,
ALAS2, SEC11C, IFI44L, FCGR1A, YPEL2, PLAC8L1, OXSM, RPTN, SF3B5, KHDRBS2, OR51B6, RCAN1, PTPN22, DCAF8L2, HTR4, TUBD1, TMPRSS11A, RNF41, EXOSC1, ATP11A, PDHA2, CT45A8, NELL2, APPL1, CRY2,
OR4N4, ARID1B, OR4N4C, MEST, CTNNBL1, EIF3B, CNTN5, ERCC6L2, KLHL10, BRI3BP, CCDC7, SCGB2A2, OR51F1, FAM110A, FMN2, KCNRG, MINAR1, BTK, RPL36A, ST13, ANO5, NECTIN3, ASB12, RWDD2A, KCTD6,
PCDH10, OGT, CCDC54, TRIM42, CAV1, TLR8, BTRC, ENPP4, ZNF518A, ALKAL2, SCPPPQ1, OR52E4, TCEAL7, AKR1C2, RTL9, NBPF26, GOLT1A, MAP3K4-AS1, AGO3, OR2A25, RBL2, TTC14, ANKRD13C, ZMYM6, OR10A3,
CTR9, IL38, ZNF417, EBAG9, TMPRSS15, NAXE, SYCP1, VCX3B, PARL, DBR1, PRPSAP2, SPNS1, WDR7, SHLD1, NXNL2, PM20D1, HSD3B2, LGALS9C, SOSTDC1, EED, PKHD1L1, HEXIM2, SLC46A1, RIC8B, MSANTD3-TMEFF1,
SLC16A7, B4GALT3, PRCP, TAF1B, ZNF766, MLNR, VN1R1, VEGFD, ZNF670, INVS, SELENOI, ZNF493, ZNF212, ATP8B4, COX4I1, GORAB, HBE1, OR51B5, HBG2, SPRR2E, SLC22A7, KCNAB2, CGGBP1, CHRFAM7A, PPP1R36,
LDB2, GPR21, PTPRC, OR5M1, PCBP2, ERGIC3, PPIP5K2, GIN1, APOBEC1, ANKRD46, AICDA, CCDC28A, TRAT1, NOTCH2NLC, TDRKH, PSMA7, AGXT, BDNF, ZNF674, TMPRSS11B, TMPRSS11F, ICE1

Gene set: HOXA6
homeobox A6. In vertebrates, the genes encoding the class of transcription factors called homeobox genes are found in clusters named A, B, C, and D on four separate chromosomes. Expression of these proteins is spatially and temporally regulated during embryonic development. This gene is part of the A cluster on chromosome 7 and encodes a DNA-binding transcription factor which may regulate gene expression, morphogenesis, and differentiation. [provided by RefSeq, Jul 2008] (NCBI Entrez Gene Database, 3203)
Link: https://ncbi.nlm.nih.gov/gene/3203
